Compound: GNF-PF-4832
Species: Homo sapiens
Database: DGIdb

Targets (5):
- NFE2L2 (NFE2 like bZIP transcription factor 2): DTC
- FEN1 (flap structure-specific endonuclease 1): DTC
- GMNN (geminin DNA replication inhibitor): DTC
- POLB (DNA polymerase beta): DTC
- EHMT2 (euchromatic histone lysine methyltransferase 2): DTC
